GO term: tissue morphogenesis
Species: Danio rerio
Database: Gene Ontology annotations
Description: The process in which the anatomical structures of a tissue are generated and organized.
Identifier: GO:0048729
Parent terms: is a anatomical structure morphogenesis; part of tissue development
Child terms with annotated genes: morphogenesis of an epithelium (370); optic vesicle morphogenesis (4); floor plate morphogenesis (9); mesoderm morphogenesis (27); muscle tissue morphogenesis (16); cartilage morphogenesis (22); mesenchyme morphogenesis (7)
Aspect: biological process
Further genes annotated only to more specific terms: 427
Evidence codes: IEA electronic annotation

Genes annotated directly (2):
- dchs1b (dachsous cadherin-related 1b): involved in, IEA
- dchs1a (dachsous cadherin-related 1a): involved in, IEA
